# peptide antigen stabilization

Organism: Rattus norvegicus
Source: Gene Ontology annotations
Aspect: biological process
Evidence codes: ISO sequence orthology

Any process involved in maintaining the structure and integrity of a peptide antigen and preventing it from being degraded.

Genes annotated directly (1):
- Tapbp (TAP binding protein): involved in, ISO

Identifier: GO:0050823
Parent terms: is a peptide stabilization; part of antigen processing and presentation of peptide antigen
